Organism: Homo sapiens
Source: Human Reference Atlas ASCT+B tables
Organ: heart

Gene markers (3):
- CALR (calreticulin)
- MSLN (mesothelin)
- WT1 (WT1 transcription factor)

Cell type: mesothelial cell, heart
Located in: epicardium
